Organism: Gallus gallus
Source: Gene Ontology annotations
Aspect: biological process
Evidence codes: IBA biological aspect of ancestor; IEA electronic annotation

Genes annotated directly (1):
- LIAS (lipoic acid synthetase): involved in, IEA; IBA

GO term: lipoate biosynthetic process
The chemical reactions and pathways resulting in the formation of lipoate, 1,2-dithiolane-3-pentanoate, the anion derived from lipoic acid.
Identifier: GO:0009107
Synonyms: lipoate anabolism; lipoate biosynthesis; lipoate formation; lipoate synthesis; lipoic acid anabolism; lipoic acid biosynthesis
Parent terms: is a fatty acid biosynthetic process; is a lipoate metabolic process; is a sulfur compound biosynthetic process
